ZFAND6
Homo sapiens, miEAA, miRTarBase mature

microRNAs (8):
hsa-miR-181a-5p hsa-miR-181b-5p hsa-miR-181c-5p hsa-miR-181d-5p hsa-miR-4262 hsa-miR-4662a-3p hsa-miR-580-5p hsa-miR-935
